Organism: Homo sapiens
Source: Harmonizome dataset MotifMap Predicted Transcription Factor Targets
Set type: transcription factor
Association: target gene-transcription factor associations predicted using known transcription factor binding site motifs
Measurement: association by computational motif search

Genes (7):
- ARHGAP15 (Rho GTPase activating protein 15)
- HAT1 (histone acetyltransferase 1)
- PLXNC1 (plexin C1)
- SNUPN (snurportin 1)
- SRA1 (steroid receptor RNA activator 1)
- TMEM171 (transmembrane protein 171)
- WNT10A (Wnt family member 10A)

Set: STAT5A (homotetramer)
